# glucan biosynthetic process

Organism: Homo sapiens
Source: Harmonizome dataset GO Biological Process Annotations 2023
Set type: biological process
Association: gene-biological process associations from curated gene annotations
Measurement: association by literature curation

The chemical reactions and pathways resulting in the formation of glucans, polysaccharides consisting only of glucose residues. (Gene Ontology, GO_0009250)

Genes (10):
GYS1, NHLRC1, GYS2, PER2, GYG1, GBE1, GYG2, NR1D1, PPP1R3C, UGP2

Link: http://amigo.geneontology.org/amigo/term/GO_0009250
